Pathway: BIOCARTA_FEEDER_PATHWAY
Species: Homo sapiens
Database: MSigDB C2, Enrichment Map gene sets

Genes (6):
TREH, TPI1, PYGL, PYGM, KHK, LCT
